Phenotype: octanol chemotaxis variant
Species: Caenorhabditis elegans
Database: WormBase phenotype annotations
Description: Any variation in the directed movement of a worm in response to a specific concentration gradient of octanol. In C. elegans, octanol is typically a repellant.
Identifier: WBPhenotype:0001452
Parent terms: is a odorant negative chemotaxis variant
Child terms with annotated genes: octanol chemotaxis defective (24); octanol chemotaxis hypersensitive (4)

Genes whose perturbation gives this phenotype (3):
- ser-5 (G-protein coupled receptors family 1 profile domain-containing protein): (RNAi) WBPaper00032881
- ser-1 (G-protein coupled receptors family 1 profile domain-containing protein): (RNAi) WBPaper00032881
- glt-7 (Amino acid transporter): (allele) WBPaper00030901

Further genes annotated to more specific terms (26):
dos-1, ZK507.7, glp-1, F10C2.10, osm-9, osm-11, rgs-3, cat-2, ZK507.t1, egl-4, mpk-1, W02B3.8, eat-4, lag-2, osm-7, lin-12, F10C2.3, nlg-1, heri-1, scc-2, pkc-1, lst-1, ocr-2, grk-2, egli-1,
dos-2
